Organism: Arabidopsis thaliana
Source: Gene Ontology annotations
Aspect: molecular function
Evidence codes: IDA direct assay

Shown not to apply (1):
- AT5G52810 (NAD(P)-binding Rossmann-fold superfamily protein): enables, IDA PMID:24237637

GO term: ornithine cyclodeaminase activity
Catalysis of the reaction: L-ornithine = L-proline + NH4.
Identifier: GO:0008473
Parent terms: is a ammonia-lyase activity
